GO term: transaminase activity
Species: Mus musculus
Database: Gene Ontology annotations
Description: Catalysis of the transfer of an amino group to an acceptor, usually a 2-oxo acid.
Identifier: GO:0008483
Synonyms: aminotransferase activity
Parent terms: is a transferase activity, transferring nitrogenous groups
Child terms with annotated genes: L-ornithine transaminase activity (1); O-phospho-L-serine:2-oxoglutarate transaminase activity (1); L-kynurenine:2-oxoglutarate transaminase activity (4); 4-aminobutyrate:2-oxoglutarate transaminase activity (1); (S)-3-amino-2-methylpropionate:2-oxoglutarate transaminase activity (1); (R)-3-amino-2-methylpropionate:pyruvate transaminase activity (1); L-kynurenine:glyoxylate transaminase activity (2); L-2-aminoadipate:2-oxoglutarate transaminase activity (1); (4S)-4-hydroxy-L-glutamate:2-oxoglutarate transaminase activity (1); (2S)-2-aminobutanoate:2-oxoglutarate transaminase activity (1); amino acid transaminase activity (16)
Aspect: molecular function
Evidence codes: IBA biological aspect of ancestor; IDA direct assay; IEA electronic annotation; ISO sequence orthology

Genes annotated directly (6):
- Accs (1-aminocyclopropane-1-carboxylate synthase (inactive)): enables, IBA
- Accsl (1-aminocyclopropane-1-carboxylate synthase (inactive)-like): enables, IBA
- Agxt (alanine-glyoxylate aminotransferase): enables, IEA; ISO
- Kyat1 (kynurenine aminotransferase 1): enables, ISO
- Kyat3 (kynurenine aminotransferase 3): enables, IDA (part of pyruvate catabolic process) PMID:19029248
- Tgm2 (transglutaminase 2, C polypeptide): enables, ISO PMID:11723121

Genes annotated directly: enables, IEA (8):
Aadat, Got1, Got1l1, Got2, Gpt, Gpt2, Oat, Tat

Further genes annotated to more specific terms (9):
Abat, Agxt2, Bcat1, Bcat2, Cisd1, Gfpt1, Gfpt2, Mgat4a, Psat1
